Organism: Caenorhabditis elegans
Source: Alliance of Genome Resources disease annotations
Evidence codes: IEA electronic annotation

Associated genes (1):
- F41E6.5 (FMN hydroxy acid dehydrogenase domain-containing protein): implicated via orthology, IEA based on HAO1 (Hsa)

Disease: isolated glycolic aciduria
A carbohydrate metabolic disorder that is characterized by markedly elevated urinary and plasma glycolate without further metabolic disease consequences and that has material basis in homozygous mutation in the HAO1 gene on chromosome 20p12.
Identifier: DOID:0081464
Parent terms: is a carbohydrate metabolic disorder
